GO term: sulfur utilization
Species: Candida albicans SC5314
Database: Gene Ontology annotations
Description: A series of processes that forms an integrated mechanism by which a cell or an organism detects the depletion of primary sulfur sources and then activates genes to scavenge the last traces of the primary sulfur source and to transport and metabolize alternate sulfur sources. The utilization process begins when the cell or organism detects sulfur levels, includes the activation of genes whose products detect, transport or metabolize sulfur-containing compounds, and ends when the sulfur is incorporated into the cell or organism's metabolism.
Identifier: GO:0006791
Synonyms: sulphur utilization
Parent terms: is a response to nutrient levels
Aspect: biological process
Evidence codes: IMP mutant phenotype; NAS non-traceable author statement

Genes annotated directly (2):
- ZCF2 (Zcf2p): acts upstream of or within, IMP PMID:28235888
- AGP3 (Agp3p): acts upstream of or within, NAS PMID:16151249
